Organism: Canis lupus familiaris
Source: Gene Ontology annotations
Aspect: molecular function
Evidence codes: IEA electronic annotation

Genes annotated directly (1):
- AASDHPPT (aminoadipate-semialdehyde dehydrogenase-phosphopantetheinyl transferase): enables, IEA

GO term: holo-[acyl-carrier-protein] synthase activity
Catalysis of the reaction: CoA + substrate-serine = adenosine 3',5'-bisphosphate + substrate-serine-4'-phosphopantetheine. The transfer of the 4'-phosphopantetheine (Ppant) co-factor from coenzyme A to the hydroxyl side chain of the serine residue of acyl- or peptidyl-carrier protein (ACP or PCP) to convert them from the apo to the holo form.
Identifier: GO:0008897
Synonyms: 4'-phosphopantetheinyltransferase activity; alpha-aminoadipate reductase phosphopantetheinyl transferase activity; phosphopantetheinyltransferase activity
Parent terms: is a phosphotransferase activity, for other substituted phosphate groups
